nuclear outer membrane-endoplasmic reticulum membrane network
Homo sapiens, Harmonizome dataset COMPARTMENTS Curated Protein Localization Evidence Scores

The continuous network of membranes encompassing the nuclear outer membrane and the endoplasmic reticulum membrane. (Gene Ontology, GO_0042175)

Set type: cellular component
Association: protein-cellular component associations by integrating evidence from manual literature curation
Measurement: association by literature curation

Genes (610):
HSP90B1, ERP44, SREBF2, SREBF1, SLC28A3, PARP16, CD74, TOR1A, ATF6, HERPUD1, SDCBP, SLC39A7, G6PC1, ERLIN2, ZFYVE27, SLC37A4, HLA-DRB4, YIF1A, GPAA1, RNF5, PMEL, INSIG1, DDOST, MX1, ERLIN1,
TRAM1, VRK2, RNF43, LRRC59, MARCHF5, MARCHF6, CLSTN2, ATG14, CYP4A11, TREX1, ERN1, EMC10, CASP4, PEX16, KTN1, SEC13, PSENEN, PGAP3, ASPH, SEC61B, HLA-DPB1, EIF5A, LRPPRC, HSD3B7, HSD3B1,
HSD3B2, DEGS1, CYP26A1, TMX1, BCAP31, ALG10, CLN3, CREB3, PSEN1, XPO1, ORMDL3, ORMDL1, RASGRF2, GRM6, DHRS9, CYP3A43, GPAT3, CYP2J2, UBIAD1, APOL2, TRPM8, MAPK8IP1, SQLE, SPTLC2, SPTLC3,
SPTLC1, CYP7B1, AGPAT3, CYP4B1, CTDNEP1, DERL2, DERL3, SURF4, CYP7A1, SPPL2A, SPPL2C, SPPL2B, ATP2A1, ATP2A2, HLA-DPA1, PTGS2, DERL1, SPTSSB, TOMM20, VKORC1L1, EMC9, EMC8, EMC3, EMC2, EMC1,
EMC7, EMC6, EMC4, SPTSSA, PTGS1, RTN4, HLA-DRA, SOAT2, TOR1AIP2, RNF185, SDR16C5, GPSM1, MLANA, INSIG2, CYP39A1, RPN1, CYP4F2, TAPBP, SELENOK, ITPR1, TLR3, UBXN8, SLC9A6, PLPP7, CLSTN3,
DHCR7, CYB5A, POR, SRPRA, ITPR2, ITPR3, ACSL4, TMPRSS3, RIC3, PLN, HTRA2, SPCS1, ACER3, SEC63, CYP21A2, CNEP1R1, YIPF5, PI4KB, APH1A, TECR, ELOVL1, ANO5, CYP2C9, CYP2C8, NOMO2,
FMO2, FMO3, FMO1, FMO4, FMO5, STX17, ELOVL4, LNPK, SGK1, RTN2, SLC16A11, SPINK5, CYP2A13, STING1, LMAN1, ZFYVE1, BNIP1, EGFR, NECAB3, SARAF, KDELR2, CYP2E1, HMGCR, RTN3, WFS1,
DGAT2L6, RAB10, RAB14, LMAN2L, SLC35G1, MYRF, ATG9A, TRIM13, DPAGT1, KDELR3, NR3C2, LTC4S, SELENOS, PITPNM1, SLC35D1, IL15RA, DHCR24, VMA21, CLGN, MMGT1, DOLK, CYP3A7, PIGY, PIGV, CYB5R3,
HMGCLL1, CISD2, SRI, EIF2AK3, PIGA, PIGB, PIGK, PIGS, PIGT, PIGU, CYP3A4, CYP2C19, OS9, RINT1, NAT8, CALHM1, HPN, TMEM67, UGT3A1, ALG3, CYP1A1, CYP1A2, MIA3, CYP46A1, RCE1,
VAPB, TMED2, SLC27A2, SLC27A4, SLC27A5, AHRR, TMED1, TBC1D20, AMFR, CYP2B6, CANX, ABCB9, CYP2A6, CYP3A5, ATF6B, ANKLE2, CYP8B1, STT3A, STT3B, ALDH3A2, TESPA1, CYP2D6, TMTC2, OCA2, USP19,
EMD, POMT1, PLOD3, PTGIS, ESYT1, ESYT2, SIGMAR1, RTN1, ESYT3, CYP2C18, CYP2R1, BSCL2, MOGS, RSAD2, ATP10B, SPPL3, EBP, NUS1, SEC61A1, ANTXR2, FDFT1, PLOD1, SAMD8, PLOD2, TAP1,
TAP2, AADAC, USP17L2, ART1, RHBDF1, DCSTAMP, RASGRP1, C19orf12, HLA-DQB1, HLA-DQB3, ENTPD2, SGPL1, MPDU1, PSKH1, SSR1, SSR3, HM13, SSR4, DPM2, ERGIC2, SSR2, CKAP4, STS, DPM3, SLC17A3,
SLC18A1, ZW10, ALOX5AP, HLA-DQA1, STIM1, RYR3, PIGF, PTGES, SACM1L, BAX, PIGL, CYP26B1, PLD1, RYR1, PROS1, SRD5A3, RHBDD1, PIGW, PIGX, CD4, PIGQ, PIGO, PIGC, SERP1, PTDSS2,
PTDSS1, GGCX, GJA1, EXT1, PLAUR, HLA-DQA2, PEMT, LCLAT1, PIGN, MTDH, PIGM, RAE1, KDSR, PLD2, SLC33A1, PIGH, PIGG, EXT2, MAGT1, RDH5, RPN2, CYP4F8, CYP4F3, CYP51A1, ACSL1,
ACSL6, ACSL5, HSPA5, OSTC, PNPLA2, PNPLA8, DAD1, HLA-B, SOAT1, PLA2G2A, CASQ2, CASQ1, SMPD4, LPIN2, LPCAT1, LPCAT3, LPCAT2, LPCAT4, HLA-DQB2, SPCS2, SPCS3, ACER1, ELOVL3, ELOVL2, LPIN3,
LPIN1, GJC1, SRD5A1, SRD5A2, ELOVL6, ELOVL7, ELOVL5, PNPLA3, HLA-A, NOTCH3, NOTCH2, NOTCH1, TLR7, TLR8, TLR9, NOTCH4, UBXN7, LRIT1, CERT1, CYP26C1, CDIPT, HSD11B1, DMPK, LRAT, CYP2F1,
NSDHL, CALR, UBXN1, SYVN1, ALG2, PPM1L, PLD4, CYP2S1, SRP9, ALG8, HLA-F, HLA-G, ALG1, CDS1, GHRHR, MGLL, MSMO1, TMEM38A, TMEM38B, ALG5, IRAG1, ALG6, SRP9P1, CHERP, SEC24A,
CYP19A1, HMOX1, HMOX2, ALG9, SEC22A, MGST2, RYR2, MGST3, MGST1, LSS, VAPA, PTGDS, SRPRB, CYP17A1, VKORC1, TYRO3, PLA2G4A, PLA2G4C, SEC24D, TUSC3, PKD2, HLA-DRB5, APOB, HLA-DRB1, HLA-DRB3,
MBOAT2, MBOAT7, MBOAT4, UNC93B1, PITPNB, LPGAT1, VCP, SVIP, ATP2A3, G6PC2, G6PC3, SEC11A, AGPAT2, AGPAT4, AGPAT5, GPAT4, JPH2, SAR1B, DGAT2, DGAT1, JPH3, JPH1, JPH4, SEC31A, FITM2,
SLC51A, CYP2W1, RHBDF2, AGPAT1, FADS2, RDH10, SEC11C, PCYT1A, PCYT1B, DTNBP1, HLA-C, ALG14, ALG13, ALG12, HLA-E, FADS1, FAF2, FAF1, ANXA7, TBXAS1, DNAJB9, ATL1, SEC24C, EDEM2, IRAG2,
PGAP1, SEC23A, UGT1A9, SELENOI, SGPP2, SYNE4, VAMP7, UBQLN4, UGT1A4, CEPT1, HSD17B12, UGT1A6, CYP4F11, HSD17B2, PGAP2, EDEM3, SC5D, EDEM1, MARCHF1, SGPP1, DPM1, DOLPP1, DEGS2, PCYT2, CYP2U1,
HSD17B7, PML, MLEC, HSD17B3, CYP4F12, CYP1B1, PIGP, CERS4, CERS5, CERS2, CERS3, CERS1, GJB1, PDIA5, TRDN, PLP2, EXTL3, PREB, CERS6, SEC24B, UGT1A7, DHDDS, GUCY2F, UGT1A1, GUCY2D,
PDIA6, RDH11, TM7SF2, FKBP9, FKBP7, FKBP3, TTC9B, FKBP8, FITM1, FKBPL, FKBP4, FKBP5, FKBP6, FKBP2, FKBP11, AKAP6, FKBP1A, FKBP1B, SERINC1, FKBP10, RETSAT, NPLOC4, FKBP14, PORCN, TTYH1,
RRBP1, REEP1, SCAP, ANKS4B, ABCD4, CANT1, RNF133, SNCA, RHO, UPK2, EXTL2, EXTL1, JAGN1, LMF1, POMK, REEP2, REEP6, BCL2, RP9, ASPNAT, TRIQK, EDA, FXYD3, KRTCAP2, HRC,
RNF180, SYNE3, FMN2, NUCB2, DUOXA2, DUOXA1, DHRS7C, DNAJC3, ARL6IP1, CPT1C
